Disease: maturity-onset diabetes of the young type 13
Species: Xenopus tropicalis
Database: Alliance of Genome Resources disease annotations
Description: A maturity-onset diabetes of the young that has material basis in heterozygous mutation in the KCNJ11 gene on chromosome 11p15.
Identifier: DOID:0111110
Synonyms: MODY13; MODY type 13
Parent terms: is a maturity-onset diabetes of the young
Evidence codes: IEA electronic annotation

Associated genes (1):
- kcnj11 (potassium inwardly rectifying channel subfamily J member 11): implicated via orthology, IEA based on KCNJ11 (Hsa)
